Neuron, Kidney, Hamartoma
Mus musculus, CellMarker 2.0

Cell Ontology: CL:0000540
Papers: Tuberous Sclerosis (tsc2+/-) Model Eker Rats Reveals Extensive Neuronal Loss with Microglial Invasion and Vascular Remodeling Related to Brain Neoplasia. Neurotherapeutics : the journal of the American Society for Experimental 2019 (PMID 31820275)
Tissue: Kidney
Condition: Hamartoma

Marker genes (1):
- Rbfox3 (RNA binding protein, fox-1 homolog (C. elegans) 3): reported as NeuN; experiment (PMID 31820275)
